beta-alanine:pyruvate transaminase activity
Canis lupus familiaris, Gene Ontology annotations

Catalysis of the reaction: L-alanine + 3-oxopropanoate = beta-alanine + pyruvate.

Identifier: GO:0016223
Synonyms: beta-alanine-pyruvate aminotransferase activity
Parent terms: is a amino acid transaminase activity
Aspect: molecular function
Evidence codes: IEA electronic annotation

Genes annotated directly (1):
- AGXT2 (alanine--glyoxylate aminotransferase 2): enables, IEA
